Organism: Homo sapiens
Source: Harmonizome dataset GO Biological Process Annotations 2015
Set type: biological process

Genes (266):
SIN3A, EP300, VGF, AVP, MTNR1A, VEGFA, CEBPB, DMC1, SIX3, FANCF, ADCY1, JUN, DDC, THRAP3, NR1D2, FSHR, AMH, NOS3, SGPL1, ESR1, ROBO2, HCRTR2, SFPQ, NGFR, ID2,
AHR, BMP15, GRIN1, BHLHE41, CDK5, NTRK1, PPP1CC, UBA52, BDNF, NPAS2, DRD2, SOHLH1, INHBB, CREBBP, MAP2K6, CRY1, EREG, SUV39H1, OGT, MSH4, RPS27A, NTRK3, EGR1, JUND, FOXC1,
HDAC1, ENOX1, GPR149, NGF, RAI1, TIMELESS, MYBBP1A, TYMS, IMMP2L, ELOVL3, HES7, CUL1, LFNG, FBXL21P, CRY2, BHLHE40, FAS, NOBOX, SIRT1, CIPC, PER3, STAR, KCNH7, ID1, NAMPT,
FBXW11, GNRH1, NR1D1, PRMT5, BAX, GSK3B, CARTPT, KDM5A, PPARG, MC3R, GFPT1, DBP, MMP14, CHAT, TP53, FSHB, CRTC1, CTNNA1, DMRTA1, GRIN3A, KDM5B, KLF10, PML, PRKAA1, MAPK9,
MMP19, TPH2, PCYT1B, HS3ST2, TAF4, NHLH2, TEF, AGT, PDGFRA, UBB, DDX5, AANAT, AXL, SLIT3, NRIP1, MAGED1, HDAC2, BTRC, TIMP4, ADK, CPT1A, RORA, FZD4, CASP2, CSNK1D,
MAPK10, CAVIN3, NOCT, SREBF1, ID4, ID3, RACK1, AFP, EGFR, ATOH7, SRRD, TH, EGR2, ESR2, SERPINF1, CRX, BCL2L1, PRKG2, NONO, PROK2, TGFB3, STAT5A, KIT, KDM5C, EGR3,
EIF2B2, TOP2A, SP1, INHBA, NCOR1, UBC, PRKDC, LEP, PSPC1, KMT2B, NOS2, USP2, STAT5B, AHCY, NLGN1, SFTPC, BMAL2, SLC6A4, FOXO3, ENOX2, SUV39H2, PER1, PPARA, NKX2-1, STRA8,
PPP1CB, HTR7, SLIT2, CIART, ATF4, ICAM1, RELB, BTBD9, DRD3, EZH2, ARRB2, NCOA1, PPARGC1A, NR5A1, PAX4, NCOA2, DRD4, ANG, PRKCG, SETX, ROCK2, KMT2A, KDR, BMAL1, ATF5,
OPN4, PTEN, KAT2B, SKP1, NFYA, METTL3, CDK5R1, TGFB2, FANCG, MSTN, PRKAA2, EIF2B4, FOXL2, BCL2, ADAMTS1, PROKR2, LHCGR, CSNK2A1, NTRK2, EIF2B5, TYRO3, PLEKHA1, NFKB2, CLOCK, DHX9,
HDAC3, FBXL3, TNFRSF11A, RBM4B, PER2, ADCYAP1, ADIPOQ, UBE3A, CCAR2, LGR4, DYRK1A, PGR, PROX1, MTA1, RBM4, TPH1, NAGLU, HLF, CREM, INHA, CMPK1, HNRNPU, NPY5R, CBX3, TOP1,
BMPR1B, SERPINE1, F7, SPO11, CREB1, HEBP1, SOD1, HOMER1, NFIL3, HNRNPD, KLF9, MAPK8, CDK4, RORC, TWIST1, PPP1CA

Gene list: rhythmic process
Any process pertinent to the generation and maintenance of rhythms in the physiology of an organism. (Gene Ontology, GO_0048511)
Link: http://amigo.geneontology.org/amigo/term/GO:0048511
